Phenotype: increased retina apoptosis
Species: Rattus norvegicus
Database: Rat Genome Database, Mammalian Phenotype annotations
Description: increase in the number of cells in the retina undergoing programmed cell death
Identifier: MP:0030005
Synonyms: increased retinal apoptosis
Parent terms: is a increased apoptosis; is a abnormal retina apoptosis

Genes whose perturbation gives this phenotype (1):
- Pde6b (phosphodiesterase 6B): PMID:31009522
